Organism: Drosophila melanogaster
Source: FlyBase metabolic pathways

Members (12):
- C1GalTA (Core 1 Galactosyltransferase A)
- GlcAT-P (Glucuronyltransferase P)
- Pgant1 (Polypeptide N-Acetylgalactosaminyltransferase 1)
- Pgant2 (Polypeptide N-Acetylgalactosaminyltransferase 2)
- Pgant3 (Polypeptide N-Acetylgalactosaminyltransferase 3)
- Pgant35A (Polypeptide N-acetylgalactosaminyltransferase 35A)
- Pgant4 (Polypeptide N-Acetylgalactosaminyltransferase 4)
- Pgant5 (Polypeptide N-Acetylgalactosaminyltransferase 5)
- Pgant6 (Polypeptide N-Acetylgalactosaminyltransferase 6)
- Pgant7 (Polypeptide N-Acetylgalactosaminyltransferase 7)
- Pgant8 (Polypeptide N-Acetylgalactosaminyltransferase 8)
- Pgant9 (Polypeptide N-Acetylgalactosaminyltransferase 9)

Pathway: Protein o-galnacylation (POGALN)
Identifier: FBgg0002109
Parent terms: subgroup of Protein o-glycosylation (POGLY)
